# Highly expressed in Trabecular meshwork cell eye

Organism: Mus musculus
Source: miEAA, Cellular miRNAome Highly expressed mature

microRNAs (7):
- mmu-let-7f-5p
- mmu-miR-21a-5p
- mmu-miR-22-3p
- mmu-miR-92a-3p
- mmu-miR-100-5p
- mmu-let-7c-5p
- mmu-miR-222-3p
